Organism: Sus scrofa
Source: Gene Ontology annotations
Aspect: cellular component
Evidence codes: IBA biological aspect of ancestor

Genes annotated directly: part of, IBA (6):
LSM4, LSM7, PRPF31, SNRPD1, SNRPD3, SNRPG

Further genes annotated to more specific terms (30):
A0A286ZN63, A0A287AJR4, A0A287AZB7, A0A287BAW7, DDX23, EFTUD2, LOC100624586, LOC100738508, LSM2, LSM3, LSM5, LSM8, PRPF18, PRPF3, PRPF4, PRPF6, PRPF8, RBM42, SART1, SNRNP27, SNRNP40, SNRPD2, SNRPE, SNRPF, SNRPN,
SNU13, Sus scrofa (pig) U4 spliceosomal RNA (ENSSSCG00000044578.1, ENSSSCG00030019557.1, ENSSSCG00045021534.1, ENSSSCG00055015279.1), TXNL4A, USP39, ZMAT2

GO term: spliceosomal tri-snRNP complex
A spliceosomal snRNP complex that is formed by the association of the U4/U6 (or U4atac/U6atac) snRNP with the U5 snRNP.
Identifier: GO:0097526
Parent terms: is a spliceosomal snRNP complex
Child terms with annotated genes: U4/U6 x U5 tri-snRNP complex (34)
